Organism: Saccharomyces cerevisiae S288C
Source: Gene Ontology annotations
Aspect: molecular function
Evidence codes: IBA biological aspect of ancestor; IDA direct assay; IEA electronic annotation; IMP mutant phenotype; TAS traceable author statement

Genes annotated directly (5):
- UBA4 (Uba4p): enables, IDA PMID:18491921; IMP PMID:19145231; IMP PMID:19151091; IEA
- TUM1: enables, IEA
- NCS2 (Ncs2p): enables, IBA
- SLM3 (tRNA-5-taurinomethyluridine 2-sulfurtransferase): enables, TAS; IEA
- LIP5 (lipoate synthase): enables, IEA

Further genes annotated to more specific terms (6):
RDL2 ISD11 YCH1 BIO2 NFS1 RDL1

GO term: sulfurtransferase activity
Catalysis of the transfer of sulfur atoms from one compound (donor) to another (acceptor).
Identifier: GO:0016783
Synonyms: sulphurtransferase activity
Parent terms: is a transferase activity, transferring sulphur-containing groups
Child terms with annotated genes: biotin synthase activity (1); thiosulfate-cyanide sulfurtransferase activity (5); 3-mercaptopyruvate sulfurtransferase activity (1); lipoate synthase activity (1); cysteine desulfurase activity (2); tRNA-uridine 2-sulfurtransferase activity (1)
